# transposable element silencing by piRNA-mediated heterochromatin formation

Organism: Canis lupus familiaris
Source: Gene Ontology annotations
Aspect: biological process
Evidence codes: IEA electronic annotation

A transposable element silencing mechanism in which a Piwi-associated RNA (piRNA) triggers heterochromatin assembly. Heterochromatin is a chromatin conformation that is refractory to transcription.

Genes annotated directly (1):
- TDRD9 (tudor domain containing 9): involved in, IEA

Identifier: GO:0141006
Parent terms: is a piRNA-mediated heterochromatin formation; is a transposable element silencing by heterochromatin formation
